Organism: Arabidopsis thaliana
Source: Gene Ontology annotations
Aspect: biological process
Evidence codes: IGI genetic interaction

Genes annotated directly (2):
- TCH2 (EF hand calcium-binding protein family): acts upstream of or within, IGI with CML23 PMID:19517005
- CML23 (calmodulin like 23): acts upstream of or within, IGI with TCH2 PMID:19517005

GO term: regulation of nitric oxide metabolic process
Any process that modulates the frequency, rate or extent of the chemical reactions and pathways involving nitric oxide, nitrogen monoxide (NO), a colorless gas only slightly soluble in water.
Identifier: GO:0080164
Parent terms: is a regulation of metabolic process
Regulates: regulates nitric oxide metabolic process
